Organism: Homo sapiens
Source: Harmonizome dataset MiRTarBase microRNA Targets
Set type: microRNA
Association: target gene-microRNA associations from low-throughput or high-throughput microRNA targeting studies
Measurement: association by data aggregation

Genes (303):
RDX, MED13L, RAP1A, CELF2, BSDC1, FAM219B, PDP2, VAMP2, RBBP4, VPS13D, ALG13, DYRK2, TERF1, CDC5L, THADA, NT5DC2, NOLC1, CCDC106, RANBP2, KATNAL1, SPAG9, RPLP2, GNG5, EIF4A1, HMGB1,
JMJD1C, GPM6B, FDPS, RABL6, RBM8A, NDST1, UBE2V2, TTLL12, OTUD5, YWHAQ, COX10, CDKAL1, BAHCC1, CHD9, PPIG, WDFY3, PAX3, YWHAG, PSMA6, TMEM107, CLTC, GTF2I, AGO2, SLC2A11, BMP2K,
NOCT, VARS1, SKIC2, LRRC8A, HNRNPUL1, PACS2, RPRD2, MARCHF5, UTP15, MTCH2, CDCA3, MT-ND3, KATNB1, SRSF2, DCAF6, TRRAP, HIPK1, SERF2, UBAP2L, MT-CO3, CTC1, RPSA, PCBP2, AEBP2, CHD7,
LRRC41, POLR3D, UGGT1, TENT2, KRABD4, BTRC, FHIP2A, LMNA, MACF1, RNMT, PTK2, PRPF8, UROC1, FOXD4L6, LOC400736, HLA-C, SLC12A4, PPP1R10, SMAP2, TNFAIP1, PSMD2, ZNF284, COX16, SCMH1, CRK,
IRS4, NAA60, IRGQ, MATR3, SUPT4H1, PPP1R2, ZNF652, PES1, ZNF256, MT-ND4, PHKA1, SERBP1, SPN, BLTP3A, CA5B, CCNG1, NCBP1, SQLE, ZFP3, EN2, SPATA13, SPRING1, MT-ND5, HNRNPC, SLCO3A1,
DZIP1, PSME4, RBM4, RRAGC, MKI67, SPCS2, PIGS, RCC1L, AGO1, RBM14, COPG1, MS4A10, RPS27, SPCS3, MTMR14, PLCXD1, CBX5, RNF26, CFAP263, IGF1R, SEC23IP, NUDT15, SKA2, WNT1, SHANK1,
SALL1, RPL27A, BAZ1B, C11orf91, LSR, YWHAE, ARCN1, CTSA, CENPP, IRS2, PRRC2A, RSL1D1, DTNB, PHF3, GATB, AGMAT, RPA1, TNFRSF1A, NUDT8, H2BC18, TBC1D31, SLC38A2, ZNF451, PMPCA, ENSA,
HMGA2, AMPD2, OTUB1, DIAPH1, RUNX1T1, MTFR1, RCOR3, XIAP, ZNF236, SCYL1, BLTP2, POLD1, LHFPL2, RPL12, MT-ND1, SEMA4B, NF1, CNBP, MSMO1, NME4, DGCR8, MPL, SUZ12, GTF3C1, UBE2H,
WDR4, EIF4EBP2, ANKRD40, ARHGAP19, CREBBP, TUBB4B, DAAM1, VGLL4, BRI3, ATXN2L, APPL1, GMPS, EIF3J, SCD, LMLN, JAZF1, SPTBN1, TIMP3, NUP155, CABLES1, HIF1AN, SUGP2, NRSN2, NCKAP5L, SETD1A,
SLCO4A1, GARRE1, DHX57, TXNRD1, PSD3, MT-CO1, ZNF805, ZFP62, SREBF1, MT-ND2, MYCN, RACGAP1, MIDEAS, SGSM3, DHX15, USE1, DCAF8, ZFAND5, OCLN, STARD7, NCKIPSD, PPP2R1A, RPN2, IGF2BP3, CWC15,
PIGN, CCDC97, TCF4, TRPV1, NDUFS5, STAM, CLDN4, WDR48, CDH18, PGD, NICN1, CYP2B6, STAT3, MRPS2, GLUL, PFAS, PDCD11, NCLN, TUBA1B, MYO9B, QSOX1, DSP, PIGP, RPL10, ZNF770,
CARM1, SUB1, UBN2, SMC1A, RAI2, ZKSCAN7, TDRD7, C19orf48P, LUZP1, ARNT2, SSB, RMND5A, PYCR1, NDUFA3, USP37, RHBDD2, SVIL, GTPBP8, MT-ATP6, COX14, ARID1A, PA2G4, DCBLD2, OR7D2, TIMM50,
IVD, HS6ST2, COL6A1

Gene set: hsa-let-7e-5p
Link: http://mirtarbase.mbc.nctu.edu.tw/php/detail.php?mirtid=MIRT006404
